Organism: Mus musculus
Source: Mouse Genome Informatics, Mammalian Phenotype annotations of single-gene genotypes
Further genes annotated only to more specific terms: 835

Genes whose perturbation gives this phenotype (29):
- Abcg5 (ATP binding cassette subfamily G member 5): Abcg5<trac>/Abcg5<trac> PMID:19846887
- Alms1 (ALMS1, centrosome and basal body associated): Alms1<L2131X>/Alms1<L2131X> PMID:17206865
- Amacr (alpha-methylacyl-CoA racemase): Amacr<tm1Jkh>/Amacr<tm1Jkh> PMID:15016763
- Apob (apolipoprotein B): Apob<tm1Unc>/Apob<tm1Unc> PMID:8460149; Apob<tm1Unc>/Apob<+> PMID:8460149
- Apoc1 (apolipoprotein C-I): Apoc1<tm1Lmh>/Apoc1<tm1Lmh> PMID:7848292
- Apoc2 (apolipoprotein C2): Apoc2<em1Arem>/Apoc2<em1Arem> PMID:26574515; Apoc2<em2Arem>/Apoc2<em2Arem> PMID:26574515
- Apoe (apolipoprotein E): Apoe<tm1Unc>/Apoe<tm1Unc> PMID:11726538; Apoe<tm1(APOE_i4)Sfu>/Apoe<tm1(APOE_i4)Sfu> PMID:12638732; Apoe<tm1Unc>/Apoe<tm1Unc> PMID:9598833; 1 more
- Cyp27a1 (cytochrome P450, family 27, subfamily a, polypeptide 1): Cyp27a1<tm1Elt>/Cyp27a1<tm1Elt> PMID:9614081
- Dhcr24 (24-dehydrocholesterol reductase): Dhcr24<tm1Lex>/Dhcr24<tm1Lex> PMID:14684813
- Gck (glucokinase): Gck<tm1Ts>/Gck<tm1Ts> PMID:7553875
- Hsd11b1 (hydroxysteroid 11-beta dehydrogenase 1): Hsd11b1<tm1Yko>/Hsd11b1<tm1Yko> PMID:11546766
- Klb (klotho beta): Klb<tm1.1Akha>/Klb<tm1.1Akha> PMID:23209629
- Ldlr (low density lipoprotein receptor): Ldlr<tm1Her>/Ldlr<tm1Her> PMID:9598833; Ldlr<tm1Her>/Ldlr<tm1Her> PMID:16127462
- Lep (leptin): Lep<ob>/Lep<ob> PMID:8177042
- Lepr (leptin receptor): Lepr<db>/Lepr<db> PMID:8177042
- Lipc (lipase C, hepatic type): Lipc<tm1Unc>/Lipc<tm1Unc> PMID:7852377
- Lipe (lipase E, hormone sensitive type): Lipe<tm1Gam>/Lipe<tm1Gam> PMID:11316346
- Mttp (microsomal triglyceride transfer protein): Mttp<tm1Sgy>/Mttp<+> PMID:9671739
- Oca2 (oculocutaneous albinism II): Oca2<p-30PUb>/Oca2<p-x> PMID:15051828
- oed (edematous): oed/oed PMID:173621
- Pemt (phosphatidylethanolamine N-methyltransferase): Pemt<tm1J>/Pemt<tm1J> PMID:12668679
- Pla2g15 (phospholipase A2, group XV): Pla2g15<tm1Ytan>/Pla2g15<tm1Ytan> PMID:15781238
- Plscr3 (phospholipid scramblase 3): Plscr3<tm1Sims>/Plscr3<tm1Sims> PMID:15328404
- Pltp (phospholipid transfer protein): Pltp<tm1Jia>/Pltp<tm1Jia> PMID:10079112
- Rock2 (Rho-associated coiled-coil containing protein kinase 2): Rock2<tm1Zpj>/Rock2<+> PMID:25910808
- Scarb1 (scavenger receptor class B, member 1): Scarb1<tm1Kri>/Scarb1<tm1Kri> PMID:11733567
- Scp2 (sterol carrier protein 2, liver): Scp2<tm1Usee>/Scp2<tm1Usee> PMID:11673458
- Steap4 (STEAP family member 4): Steap4<tm1Dgen>/Steap4<tm1Dgen> PMID:17482547
- Tlr2 (toll-like receptor 2): Tlr2<tm1Aki>/Tlr2<tm1Aki> PMID:19841034

Phenotype: abnormal circulating cholesterol level
anomaly in the amount in the blood of the principal sterol of vertebrates and the precursor of many steroids, including bile acids and steroid hormones; it is a component of the plasma membrane lipid bilayer and of plasma lipoproteins and can be found in all animal tissues
Identifier: MP:0000180
Parent terms: is a abnormal cholesterol level; is a abnormal circulating lipid level
Child terms with annotated genes: abnormal circulating HDL cholesterol level (493); increased circulating cholesterol level (491); decreased circulating cholesterol level (410); abnormal circulating non-HDL cholesterol level (180)
